negative regulation of cartilage development (GO:0061037)
Rattus norvegicus, miEAA, GO Annotations indirect mature

microRNAs (1):
- rno-miR-200a-3p
